ASCL4 (achaete-scute family bHLH transcription factor 4)
Homo sapiens, ChEA3 tissue library, colon

Content: genes co-expressed with the factor in samples of this tissue

Co-expressed genes (300):
SPRR2B, PLAAT2, KRTAP9-1, RP4-657M3.2, RP11-351E7.2, ELK1P1, CCNJP1, KRTAP20-2, RP11-554D14.1, ADAM30, OR6C1, OR5BN2P, PPP6R2P1, DEFT1P2, ABCB10P1, RAB11AP2, RP4-551E13.2, GS1-594A7.5, RPS26P49, LL0XNC01-16G2.1, RP11-278L15.3, HMGN1P6, AC092162.2, TMCC1P1, OR8U8,
KRT18P56, BX842568.4, RP11-397E7.2, TAS2R62P, ARL2BPP2, OR4H6P, RP11-379K17.2, RP11-227H4.1, OR51A5P, DAO, HNF4GP1, TPPP2, OR5B15P, ACTG1P22, AKR1B1P6, MTCO3P31, RDH5, OR14C36, RNASE6, SACK1C, RP3-329A5.1, VSIG8, RP5-1050K3.3, JKAMPP1, TRAV26-2,
VN1R65P, MEMO1P4, CLEC10A, RP11-266I3.9, GPR34, RP11-745K9.2, AP3S2, ZCCHC10, OR4A13P, TMEM171, RP4-613B23.5, AC019178.2, RP11-219H23.2, NBR2, HTR3E, PHGR1, SLC51B, HMGB3P19, MTND2P20, RP11-598O8.1, C1orf210, CARD16, PLA2G2A, ANO7L1, RP11-685B14.3,
CCL15-CCL14, LRRC56, TAPBP, AC243945.1, RP1-261G23.4, CTD-2057J6.1, ATP5PF, IL22RA2, PIN4, DCAF6, RP5-965K10.3, RP11-371E8.4, FOLR2, RP11-407N17.2, FOXR2, COG1, RP11-679I18.4, COX6C, RP11-846F4.11, C20orf96, ALDH2, LONRF2P1, GRM4, ATP23, SMIM19,
CD160, KLRC4, MTCYBP10, SLC38A6, RP11-656A10.1, RP11-807H22.5, SNRPBP1, NDUFB1, PIAS1, PLPBP, MTHFD2P5, CTD-2105E13.6, SUCLG1, RP11-580J4.1, GOLGA7, RPS27L, B3GNT8, NDUFC2-KCTD14, ACADM, ATP6V0D1, TDRD7, RP11-48L13.1, AE000658.30, OSGIN1, RP13-580B18.2,
RP11-161P17.2, OR8A2P, KRT126P, FOXI2, PROKR2, RP11-451H23.2, NUPR1, SPINK1, AVPI1, BOLA3, LINS1, SNRPGP6, RP11-109F19.1, TSPAN1, ITM2C, TAPBPL, CEACAM7, ATP5MF, OR2M4, ETFRF1, UBE2L5, TPP1, TMEM143, ANKRD66, RP11-212J19.1,
OR2T11, OR6N1, ZNF682, CIDEC, ATOH1, FAM177B, SQOR, RP11-849H4.2, PLPP6, C19orf67, SPA17, OGDH, MTND6P22, CAMTA1, NUP210P1, RNASE1, TSLIG1, HSBP1L1, NDUFB4, ZNF727, RP11-77K12.1, NPHP3-ACAD11, SLC35A4, HCG4P5, HELT,
GAPDHP53, COPE, CDH8, LELP1, ATF1, OST4, HLA-DPA1, COA3, H2BC7, RP11-1081L13.3, NDUFA7, RP11-244H3.4, CPT2, CTD-2132H18.5, C1QC, SYNJ2BP-COX16, RP11-497H16.7, OR6D1P, TMEM138, TMSB4XP4, F8A3, RP11-22N12.2, CEACAM1, OR5D18, GS1-257G1.1,
CASP5, SFXN5, ISCA1, RNF14, OXNAD1, ADORA3, MTCO2P15, HSD3BP1, H4C9, IFNA5, PCTP, GSS, GPR160, ZNF226, RNF5, AC004980.7, CACNA2D4, CD207, CDC14A, GGTA1P, ECD, UBE2L3, ANKMY1, NDUFA3, NUS1P4,
OTUD7A, RP3-393P12.1, TIFAB, NDUFA12, MRPL34, DBI, MS4A4E, BRME1, AC005741.2, MANSC1, SPRYD4, TMEM98, RAB2A, OPN1MW3, NXPE4, GATB, POM121L10P, OR10C1, TBC1D10A, AC079776.6, NVL, CAPN13, ATAT1, FAM120AOS, SRMP1,
OR10J2P, HPGDS, GCNT3, ARF1P3, COMMD9, AK8, TAOK3, RBMY2QP, RP11-20I23.3, RP11-26J3.4, SIRT7, GRB7, ELP4, RP11-1134I14.6, AC079248.1, TNFRSF13B, NSRP1, MOCS1P1, UPP2, SPIB, RETREG3, OR2AT2P, SLAMF8, SCML4, IQSEC2,
USP30, GLOD5, TCHP, HMGN1P4, GNG5, COPS7B, WDR38, CYTH1, TRMT2B, ZNF606, SUPT7L, RBX1, RP11-378I6.3, EIF4A1P9, TMED5, RP11-404P21.8, CTD-2544L4.1, GANC, RP11-255H23.2, ZSWIM1, GTF2A2, CST3, ANG, EIF4EBP3, CCDC92B
